Organism: Homo sapiens
Source: Orphanet rare diseases and associated genes

Associated genes (1):
- VPS13A (vacuolar protein sorting 13 homolog A): disease-causing germline mutation(s), PMID:20301561

Disease: Choreoacanthocytosis
Chorea-acanthocytosis (ChAc) is a form of neuroacanthocytosis and is characterized clinically by a Huntington disease-like phenotype with progressive neurological symptoms including movement disorders, psychiatric manifestations and cognitive disturbances.
Identifier: ORPHA:2388
Parent terms: is a Other genetic epidermal disease; is a Neurometabolic disease; is a Rare hereditary metabolic disease with peripheral neuropathy; is a Neuroacanthocytosis; is a Other metabolic disease with epilepsy; is a Other epidermal disorder
